Gene set: Myasthenia Gravis
Species: Homo sapiens
Database: Harmonizome dataset HuGE Navigator Gene-Phenotype Associations
Description: OMIM mapping confirmed by DO. [SN]. (Human Disease Ontology, DOID_437)
Set type: phenotype
Association: gene-phenotype associations by automated GWAS curation
Measurement: genetic association by text-mining

Genes (45):
- TGFB1 (transforming growth factor beta 1)
- IL12B (interleukin 12B)
- ADRB2 (adrenoceptor beta 2)
- IL2RB (interleukin 2 receptor subunit beta)
- HLA-B (major histocompatibility complex, class I, B)
- IL4 (interleukin 4)
- HNMT (histamine N-methyltransferase)
- CTSV (cathepsin V)
- HLA-DQB1 (major histocompatibility complex, class II, DQ beta 1)
- CD40 (CD40 molecule)
- PTPN22 (protein tyrosine phosphatase non-receptor type 22)
- CIITA (class II major histocompatibility complex transactivator)
- HLA-A (major histocompatibility complex, class I, A)
- IFNG (interferon gamma)
- VDR (vitamin D receptor)
- CHRNE (cholinergic receptor nicotinic epsilon subunit)
- CHRND (cholinergic receptor nicotinic delta subunit)
- FCGR3B (Fc gamma receptor IIIb)
- FCGR2B (Fc gamma receptor IIb)
- IRF5 (interferon regulatory factor 5)
- APOE (apolipoprotein E)
- HLA-C (major histocompatibility complex, class I, C)
- IL1A (interleukin 1 alpha)
- CTLA4 (cytotoxic T-lymphocyte associated protein 4)
- DOK7 (docking protein 7)
- TNFAIP3 (TNF alpha induced protein 3)
- DNMT3B (DNA methyltransferase 3 beta)
- HLA-DQA1 (major histocompatibility complex, class II, DQ alpha 1)
- ABCB1 (ATP binding cassette subfamily B member 1)
- HLA-DRA (major histocompatibility complex, class II, DR alpha)
- ESR1 (estrogen receptor 1)
- IL12A (interleukin 12A)
- TNIP1 (TNFAIP3 interacting protein 1)
- HLA-DRB1 (major histocompatibility complex, class II, DR beta 1)
- LGALS1 (galectin 1)
- FOXP3 (forkhead box P3)
- LTA (lymphotoxin alpha)
- RAPSN (receptor associated protein of the synapse)
- FCGR3A (Fc gamma receptor IIIa)
- IL10 (interleukin 10)
- NR3C1 (nuclear receptor subfamily 3 group C member 1)
- TNF (tumor necrosis factor)
- FCGR2A (Fc gamma receptor IIa)
- CXCL12 (C-X-C motif chemokine ligand 12)
- CCR5 (C-C motif chemokine receptor 5)
